# SPEN (spen family transcriptional repressor)

Organism: Homo sapiens
Source: ChEA3 tissue library, ovary
Content: genes co-expressed with the factor in samples of this tissue

Co-expressed genes (300):
EP300, MTCL2, MARF1, PRRC2B, PRDM2, KIF1B, SRRM2, WASF2, KMT2C, SRCAP, ASXL2, VPS13D, TRRAP, BCOR, NHSL3, DIDO1, AFF1, ZNF609, FNBP1, KLF13, DAB2IP, DDI2, NEO1, CUX1, KMT2A,
KIAA1671, EP400, ZMIZ1, LENG8, TMEM131, CEP104, NSD1, NR2C2, SCAF4, CTDSP2, BCL9, RAI1, WNK1, HUWE1, HIP1, SLC35E2B, EPB41, HIVEP2, TTC28, BICRAL, SON, RNF38, KAT6B, KDM3B, CHD2,
PCNT, PTPRF, RPRD2, SKI, RAPGEF1, UBE4B, RNF150, MTOR, NCOA6, PRRC2A, YLPM1, AHDC1, SELENON, RAB11FIP4, ATXN7, SYVN1, POU2F1, SOS1, SPTAN1, NOTCH2, DAG1, LARP1, RNF213, HCFC1, KIAA1217,
PRRC2C, KMT2D, RERE, SEC16A, KAT6A, AGO1, PACS1, H6PD, KDM5C, ZNF142, ATF7, HECTD4, PER3, EFCAB14, ASH1L, CTNND1, UBN2, GATAD2B, HIVEP1, EIF4G3, TET3, CNOT3, HNRNPUL1, UBAP2L, PRR14L,
PRMT2IP, SAMD4B, LARP4B, NYNRIN, PPP1R13B, JUP, PRR12, SNRNP200, NFIC, UBR4, MBD6, SPTBN2, HID1, ATP2A2, GPATCH8, POM121, KMT2E, ARHGEF17, HERC2, ARHGEF11, ARID1A, ANKS1A, PPL, TSHZ2, MAML1,
UBE2H, KANSL1, NF1, BGN, GPR174, SUMO1P3, NCOA2, MUC16, CREBBP, HELZ, PLXNB1, NIPBL, PLAGL2, ZNF362, ELK4, USP34, TAF4, PPP1R10, FOXO3, NUMA1, BCL9L, ZNF704, TEAD1, PBX2, MTMR3,
NCOA1, PELI2, ZBED6, ELF4, SUSD6, LRP1, CDC42EP4, UTRN, SYNE2, CBL, IGKV3-20, SMG7, PUM1, OTUD4, ZKSCAN8, MLXIP, CDC42BPA, UNC5B, PARP6, ATP2B4, CRYBG1, ZZEF1, EPPK1, TNRC6B, TRAK1,
INTS3, IGF1R, ANKRD65, MRTFB, ZBTB5, EPC2, TJP1, USP54, HTT, INPPL1, LAMB2, MACF1, RNF44, GOLGB1, CNOT1, AGAP1, CLEC16A, SLCO3A1, SETD1B, ARHGEF34P, AMOT, ZNF407, CCDC6, EIF4G1, UBAP2,
NCOR2, IGKC, CAMK1D, ADAR, TRBV6-5, CLMN, CRTC3, MAGI1, RALGAPB, BRD10, ANTXR1, MAML3, CHERP, ZHX2, CLSTN1, RRBP1, BHLHE41, BOC, CHD8, PRPF8, RP11-301M17.2, NFATC3, PTPN23, MSL2, TRBV23-1,
HERC1, CABIN1, AXIN2, B4GALT5, PCGF3, DCAF7, LDB1, SCNN1A, HSPE1P4, IGLC1, WDTC1, PBX1, SP1, TRBV26, DENND11, ERC1, RSF1, MED13L, DVL3, SLC34A2, RP11-112L18.1, PGBD4P1, VIM2P, ZFP36L1, CLDN3,
MED12, MYH10, COL1A1, ARHGEF5, IGKJ5, HP1BP3, SACK1H, TRBV5-5, SMARCC1, KMT2B, GFOD3P, SH3PXD2B, SULF1, NDST2, NFATC2, NCOR1, SERTAD2, SMARCA2, TAPBP, IGKJ4, DTX4, DDX17, SLC44A2, THSD4, FAM168A,
BCL2L11, CTD-2287O16.1, TRIM44, PARP14, DLG5, RAI2, TRBV7-8, PLEKHG1, AAK1, YY1AP1, ENPP7P5, MEF2D, DYNC2I1, RBM38, FOXO4, CRAMP1, IGHV6-1, STK35, OR2A7, DDR1, MAP4, IFT122, MYH9, LMTK2, GAS7
